connective tissue disease
Danio rerio, Alliance of Genome Resources disease annotations

A musculoskeletal system disease that affects tissues such as skin, tendons, and cartilage.

Identifier: DOID:65
Synonyms: connective tissue diseases; connective tissue disorder; disorder of connective tissue
Parent terms: is a musculoskeletal system disease; is a Skin and Connective Tissue Diseases
Child terms with annotated genes: cutaneous lupus erythematosus (21); arterial tortuosity syndrome (4); autoimmune disease of skin and connective tissue (195); BCARD syndrome (1); bone disease (1712); Stickler syndrome (9); congenital vertical talus (1); hyaline fibromatosis syndrome (2); dermatomyositis (59); Osteopoikilosis (3); cartilage disease (305); fibrodysplasia ossificans progressiva (7); rheumatic disease (482); synovitis (11); pseudoxanthoma elasticum (16); interstitial lung disease (293); mucinoses (19); cutis laxa (20); cellulitis (13); Noonan syndrome (34); dental pulp disease (5); lipodystrophy (42); bullous skin disease (89); collagen disease (251); Connective Tissue Neoplasms (503); systemic lupus erythematosus (192); homocystinuria (14)
Further genes annotated only to more specific terms: 2189
Evidence codes: IEA electronic annotation

Associated genes (16):
- si:ch73-105b23.6 (si:ch73-105b23.6): implicated via orthology, IEA based on fbn-1 (Cel)
- fbn3 (fibrillin 3): implicated via orthology, IEA based on fbn-1 (Cel)
- snrpa1 (small nuclear ribonucleoprotein polypeptide A'): implicated via orthology, IEA based on SNRPA1 (Hsa)
- snrpb2 (small nuclear ribonucleoprotein polypeptide B2): implicated via orthology, IEA based on SNRPB2 (Hsa)
- emilin1b (elastin microfibril interfacer 1b): implicated via orthology, IEA based on EMILIN1 (Hsa)
- elnb (elastin b): marker via orthology, IEA based on ELN (Hsa)
- snrpa (small nuclear ribonucleoprotein polypeptide A): implicated via orthology, IEA based on SNRPA (Hsa)
- tgfb1b (transforming growth factor, beta 1b): marker via orthology, IEA based on TGFB1 (Hsa)
- snrpc (small nuclear ribonucleoprotein polypeptide C): implicated via orthology, IEA based on SNRPC (Hsa)
- emilin1a (elastin microfibril interfacer 1a): implicated via orthology, IEA based on EMILIN1 (Hsa)
- ipo8 (importin 8): implicated via orthology, IEA based on IPO8 (Hsa)
- snrpd1 (small nuclear ribonucleoprotein D1 polypeptide): implicated via orthology, IEA based on SNRPD1 (Hsa)
- prkar1aa (protein kinase, cAMP-dependent, regulatory, type I, alpha (tissue specific extinguisher 1) a): implicated via orthology, IEA based on PRKAR1A (Hsa)
- elna (elastin a): marker via orthology, IEA based on ELN (Hsa)
- prkar1ab (protein kinase, cAMP-dependent, regulatory, type I, alpha (tissue specific extinguisher 1) b): implicated via orthology, IEA based on PRKAR1A (Hsa)
- tgfb1a (transforming growth factor, beta 1a): marker via orthology, IEA based on TGFB1 (Hsa)
